Organism: Homo sapiens
Source: ChEA3 tissue library, prostate
Content: genes co-expressed with the factor in samples of this tissue

Co-expressed genes (300):
OR7D2, LYPD5, AICDA, CTSW, MOBP, MPP4, CDHR4, BNIP3P28, SEC14L4, FOXL2NB, MTND2P12, ABHD1, E2F3P2, TCF23, AC009967.3, SPMIP5, RP11-15G8.1, ADAM29, SLC26A8, ZG16, RP11-44D5.1, SCN11A, ACKR2, FAM161A, AC083899.1,
KIF6, SLC36A3, KHDC1, PCDHB1, AMD1P4, KCNG4, AC005281.1, SLC28A2, MRPS17P1, GEMIN6, SYNPO2L, HRH4, DNAAF1, IL10, AGBL4, HNRNPA1P3, BEND2, ITPRIPL1, EFCAB10, ZNF788P, ZNF284, FLACC1, TRABD2A, C2orf81, GLB1L,
STX1B, ATP8B3, MYO15A, POLR1G, TEDDM1, CCR4, BCAS4, MEFV, DDX50P1, MYL10, UNGP1, CHIAP2, AC016712.1, GPR35, NQO2, TMEM17, IZUMO1, ASB18, KCTD19, SLC7A14, TRIML2, PTGIR, FBXO27, YWHAQP5, FAAP24,
DUSP28, RNFT2, NR5A2, UPB1, SLC36A2, RFTN2, ZNF835, DLEC1, NIFKP4, CFAP92, DDX25, STMND1, TMEM191C, RP11-2I17.1, CCL22, GPR37L1, PSPN, STKLD1, SCRG1, HOATZ, CCNB3P1, LDHBP1, GOLGA6L7, GUSBP5, ZNF526,
CHST6, SAG, RPL39L, SEC14L5, SERPINB10, CABP1, ARL5C, ZFP82, TIPE3, PACRG, TBCAP2, MTCO1P25, CD3G, CTD-2369P2.10, TNIP3, RP11-1016B18.1, ZNF556, TMEM266, PDZD7, RPL12P13, P2RX3, NR1I3, CTC-543D15.1, CTD-2521M24.4, TRIM72,
CLEC3A, ISLR2, ODAPH, ZBTB8A, PRR23C, NPB, ZNF385C, NMNAT1, DSTYK, CACNG8, AC010980.2, FNBP1P1, ATCAY, AC004953.1, ERMN, ZNF567, DYDC1, RAD51D, LIN52, IZUMO2, PPP1R14D, CTCFL, ZNF570, C12orf43, RD3,
AARD, FBXO48, DNAAF10, TBXA2R, ANKS4B, CTB-167G5.6, RIPPLY3, C1orf167, FAM74A4, METTL6, FLG2, ANKRD45, NPFFR1, SLC24A4, COX6B2, AC012454.4, CMB9-22P13.1, ADAM5, RPL21P122, CD84, ACSBG1, IL12RB1, NME6, POU6F2, CFAP97D1,
GVQW1, PGBD4, MTCO3P21, SPATA17, MIXL1, PSMD10P2, RP11-551L14.4, ZNF713, MTND4P30, ZNF660, EIF3EP2, CCL28, ST8SIA5, CACNA1A, NIM1K, RP1-296G17.3, STRC, ZC3H12D, BCL2L14, CCDC150, PPIL6, USHBP1, CDC20B, CRB1, RP13-130D24.1,
NMUR1, LLNLF-187D8.1, IKZF3, OLA1P2, MAP3K15, RP11-354K4.1, NDST3, IL24, MEIOC, TRMT9B, PRR19, AP4S1, CIBAR1P2, NAP1L6P, ARID4B, AC074019.2, RPL3L, P2RX5-TAX1BP3, ZBTB8B, ZNF674, CYP20A1, CFAP210, FBXW12, PLA2G4C, DUSP19,
CELF5, ZNF70, HECW2, ATP5MGL, CSF2RA, GASK1A, RPGRIP1, SHC1P2, TMEM145, TLCD2, RP11-23E10.4, PDE4C, ZNF665, DDX51, ASGR1, AC008686.1, CCDC27, FLT3LG, NOS2P3, CRLF2, PDE6B, MAS1, PRAM1, RP11-503N18.5, CYP27C1,
CNGB1, LRTOMT, RP11-804M7.1, CENPK, C10orf67, NEK10, NKAP, ABC7-42404400C24.1, CHRNG, TERB1, ZNF554, GSDMA, CCDC158, RP11-34P1.1, FAM227B, CEACAM8, CD28, ORAI2, CHST5, SYT5, FUT2BP, RP11-820K3.2, ARID3A, IDO2, TTC16,
HPSE, AC136289.1, ZNF396, PIPSL, SLC7A13, GAREM2, POLD4, ZKSCAN3, OR1AB1P, CTC-479C5.12, C5AR2, IL12B, NEMP2, ZNF273, ARL11, RP11-586D19.1, LILRA5, RP11-327P2.7, MTHFD2P1, GAB3, AC111200.2, CASP16P, FFAR2, AC019109.1, AK7

Transcription factor: ZNF114 (zinc finger protein 114)
